male courtship behavior, tapping to detect pheromone
Drosophila melanogaster, Gene Ontology annotations

The process during courtship where the male insect taps the female with his frontal leg. An example of this is found in Drosophila melanogaster.

Identifier: GO:0016544
Synonyms: male courtship behaviour, tapping
Parent terms: is a male courtship behavior
Aspect: biological process
Evidence codes: IMP mutant phenotype

Genes annotated directly (2):
- fru (fruitless): involved in, IMP PMID:15959468
- Gr68a (Gustatory receptor 68a): involved in, IMP PMID:12971900
